Transcription factor: SOX7 (SRY-box transcription factor 7)
Species: Homo sapiens
Database: ChEA3 tissue library, all tissues
Content: genes co-expressed with the factor in samples of this tissue

Co-expressed genes (300):
PRND, INSR, DIPK2B, ADGRL4, AFAP1L1, GJA4, FLT1, ECSCR, CALCRL, GJA5, CASP12, ARHGEF15, BCL6B, PTPRB, PECAM1, CDH5, TIE1, DLL4, FGD5, GPR4, ACVRL1, MYCT1, RP11-322E11.6, RASIP1, F2RL2,
ESAM, RP4-593M8.1, TM4SF18, SHE, ACKR3, FRMD4B, ADGRF5, NOTCH4, TEK, CLEC14A, TFPI, MMRN2, RAMP2, EFNA1, CD93, RHOJ, MECOM, ROBO4, FLT4, LDB2, TMEM233, PCDH12, MCAM, DOCK6, SOX18,
USHBP1, THSD1, ITPRIPL2, PRDX2P1, PREX2, FZD4, USP31, AC083899.3, NOS3, EMCN, HYAL2, ANGPT2, ICAM2, RASGRP3, DOCK9, CSGALNACT1, FBLIM1, CD34, VWF, APLN, PLVAP, EFNB2, PROCR, PALMD, HSPG2,
TCF23, ADAMTS4, PEAR1, SCARF1, JAM3, TMEM255B, PLIN5, OR7D2, ESM1, ARHGAP29, KDR, HSPA12B, PLK2, F2RL3, SHANK3, DENND11, LDHAL6CP, RBMS2, INO80C, RP11-307A17.2, JCAD, SHROOM4, SNX33, SOX17, MAST4,
FUT1, EDN1, HES2, SH2D4B, EMP1, GNG11, HMGB1P35, ELK3, LYVE1, ERG, RP11-320P11.1, RP11-15G8.1, AP4S1, PCDHGA8, AC255361.1, FAM43A, LRRC57, PKD1L2, ZNF713, KIF6, CLEC1A, KLHL33, BNIP2, MANSC1, PRXL2C,
SELE, ZNF70, TINAGL1, PHACTR2, RP11-266L9.1, RP11-1016B18.1, HCAR1, FOXL2NB, GSDMA, PLA2G4D, ARHGAP28, HTN3, IZUMO2, AP006285.1, AP006285.2, AC156455.2, CFAP97D1, ITGA9, HHIP, IAH1, MTND4P30, ASAP2, ZNF554, TMEM52B, MEIS1,
STMND1, PLXND1, ZNF665, CDH13, CATSPERG, CCDC38, MTPAP, ZKSCAN3, NPFFR1, CEACAM22P, RP11-209M4.1, TBXA2R, KLC3, CPNE8, FAR2, RILPL1, CLDN5, RP11-117N2.2, RP11-863K10.4, PRR19, CCDC158, HTN1, TRIM16, PRCP, FGF12,
FBXO27, ZNF716, CRPPA, TIPE1, ZNF99, DEPP1, GTF2IP11, ASB18, WNT9B, SLC36A2, KANK3, AC016712.1, TSPAN18, TRIM73, MCF2L2, ARSG, GMEB1, TMEM213, YWHAQP5, GLIPR1L2, P2RX5-TAX1BP3, TLCD2, NIPAL1, SEC14L6, AC073551.1,
LXN, TP63, ADAM10, AC110926.4, C2orf92, RP11-586D19.1, RANBP17, ZNF783, PLA2G4C, MTUS1, CD300LG, RP11-286N22.8, CEP112, LDLRAD2, DAND5, TOR1AIP2, GHR, VWA5B1, OPA3, LIMS4, STRC, SPATA6L, PPP1R13L, PPFIBP1, ZBTB8B,
PNPLA1, PEDS1, CASP14, ADRA1A, CTTNBP2NL, RRN3P2, MMRN1, OLA1P3, CABP4, GRM6, ZNF793, KLK10, C1QTNF5, EXOC3L2, TMEM105, TRAF3IP2, ADGRD2, PDE6A, RP5-1000K24.2, DENND2C, SAR1A, GAN, TMEM266, ARAP3, BCL2L15,
TGFBR2, SRGAP2B, OLA1P2, SPAAR, TIPE3, RP1-217P22.2, PTGR2, VSIG10, TCF4, PIK3C2B, PCDHB13, CRX, NCCRP1, KB-1980E6.2, GSTT4, TSLIG3C, SLC48A1, LYPD5, FBXO48, LAMA4, MGST2, NUGGC, RP3-499B10.3, C1orf167, RAMP3,
C2orf81, RALB, SLC35F2, BCL2L14, GTF2IP7, PLEKHA1, LDHBP1, PLA2G4E, SLC9A4, DMC1, IHO1, CYP3A43, CTD-2521M24.4, PPP1CB, INMT, SNX19P3, ASPA, MORN3, DSG3, BTNL9, RP11-571F15.3, PAQR7, ANKS4B, CNR2, LRRC36
